Organism: Homo sapiens
Source: Harmonizome dataset HMDB Metabolites of Enzymes
Set type: metabolite
Association: protein-metabolite associations by manual literature curation
Measurement: association by literature curation

Genes (34):
APOA1, APOA4, APOA5, APOB, APOC3, APOE, CD36, CEL, CES1, CETP, CPT1A, CPT1B, CPT2, DGAT1, DGAT2, LIPA, LIPC, LIPE, LIPF, LIPG, LPL, MGLL, MOGAT1, MOGAT2, MOGAT3,
MTTP, P4HB, PLB1, PNLIP, PNLIPRP1, PNLIPRP2, PNPLA3, PNPLA4, SLC27A1

Gene set: TG(16:1(9Z)/22:5(4Z,7Z,10Z,13Z,16Z)/22:5(4Z,7Z,10Z,13Z,16Z))
Link: http://www.hmdb.ca/metabolites/HMDB48911
